# abnormal gut-associated lymphoid tissue morphology

Organism: Mus musculus (genes given as human orthologs)
Source: Harmonizome dataset MPO Gene-Phenotype Associations
Set type: phenotype
Association: gene-phenotype associations from phenotyping studies of knockout mice
Measurement: association by various assays depending on phenotype

any structural anomaly of the regional immune system located in the gut (Mammalian Phenotype Ontology, MP_0002378)

Genes (78):
- TNFSF11 (TNF superfamily member 11)
- JAK3 (Janus kinase 3)
- TOX (thymocyte selection associated high mobility group box)
- POLM (DNA polymerase mu)
- ID2 (inhibitor of DNA binding 2)
- ITGA4 (integrin subunit alpha 4)
- TNFRSF11A (TNF receptor superfamily member 11a)
- SPPL2A (signal peptide peptidase like 2A)
- NKX2-3 (NK2 homeobox 3)
- BIRC3 (baculoviral IAP repeat containing 3)
- CYLD (CYLD lysine 63 deubiquitinase)
- SPIB (Spi-B transcription factor)
- CACNB4 (calcium voltage-gated channel auxiliary subunit beta 4)
- LYN (LYN proto-oncogene, Src family tyrosine kinase)
- SHARPIN (SHANK associated RH domain interactor)
- BCL6 (BCL6 transcription repressor)
- RUNX1 (RUNX family transcription factor 1)
- FOXP3 (forkhead box P3)
- DOCK2 (dedicator of cytokinesis 2)
- NFKB2 (nuclear factor kappa B subunit 2)
- CXCR5 (C-X-C motif chemokine receptor 5)
- MAP3K14 (mitogen-activated protein kinase kinase kinase 14)
- TNFRSF13B (TNF receptor superfamily member 13B)
- POU2AF1 (POU class 2 homeobox associating factor 1)
- TNFRSF1A (TNF receptor superfamily member 1A)
- IL2RG (interleukin 2 receptor subunit gamma)
- MADCAM1 (mucosal vascular addressin cell adhesion molecule 1)
- PYCARD (PYD and CARD domain containing)
- RGS1 (regulator of G protein signaling 1)
- PTPN6 (protein tyrosine phosphatase non-receptor type 6)
- ICOS (inducible T cell costimulator)
- FAS (Fas cell surface death receptor)
- TNF (tumor necrosis factor)
- PTEN (phosphatase and tensin homolog)
- IRAK3 (interleukin 1 receptor associated kinase 3)
- CCR7 (C-C motif chemokine receptor 7)
- FOXN1 (forkhead box N1)
- CA6 (carbonic anhydrase 6)
- CD79B (CD79b molecule)
- RAG2 (recombination activating 2)
- SASH3 (SAM and SH3 domain containing 3)
- RELB (RELB proto-oncogene, NF-kB subunit)
- AGR2 (anterior gradient 2, protein disulphide isomerase family member)
- ITGB7 (integrin subunit beta 7)
- TP53 (tumor protein p53)
- CCR6 (C-C motif chemokine receptor 6)
- RIGI (RNA sensor RIG-I)
- PRKCZ (protein kinase C zeta)
- IL7 (interleukin 7)
- CBFB (core-binding factor subunit beta)
- PRKCD (protein kinase C delta)
- IGHM (immunoglobulin heavy constant mu)
- NOD2 (nucleotide binding oligomerization domain containing 2)
- TCIRG1 (T cell immune regulator 1, ATPase H+ transporting V0 subunit a3)
- LTBR (lymphotoxin beta receptor)
- TGFB1 (transforming growth factor beta 1)
- PTPN22 (protein tyrosine phosphatase non-receptor type 22)
- CXCL13 (C-X-C motif chemokine ligand 13)
- PIK3CD (phosphatidylinositol-4,5-bisphosphate 3-kinase catalytic subunit delta)
- CTNNB1 (catenin beta 1)
- IKZF1 (IKAROS family zinc finger 1)
- GCSAM (germinal center associated signaling and motility)
- NLRP6 (NLR family pyrin domain containing 6)
- STK4 (serine/threonine kinase 4)
- RORC (RAR related orphan receptor C)
- NFKBIA (NFKB inhibitor alpha)
- IL7R (interleukin 7 receptor)
- PRKDC (protein kinase, DNA-activated, catalytic subunit)
- LTA (lymphotoxin alpha)
- MIR155 (microRNA 155)
- NFKB1 (nuclear factor kappa B subunit 1)
- IGKC (immunoglobulin kappa constant)
- SOCS1 (suppressor of cytokine signaling 1)
- AQP3 (aquaporin 3 (Gill blood group))
- TNIP1 (TNFAIP3 interacting protein 1)
- BCL3 (BCL3 transcription coactivator)
- LTB (lymphotoxin beta)
- GFRA1 (GDNF family receptor alpha 1)

Link: http://www.informatics.jax.org/searches/Phat.cgi?id=MP:0002378
